Organism: Homo sapiens
Source: miEAA, miRTarBase mature

microRNAs (13):
hsa-miR-1262, hsa-miR-26b-5p, hsa-miR-3652, hsa-miR-4430, hsa-miR-4505, hsa-miR-4701-3p, hsa-miR-5589-5p, hsa-miR-5787, hsa-miR-6736-5p, hsa-miR-6760-5p, hsa-miR-6776-5p, hsa-miR-6842-3p, hsa-miR-889-5p

microRNA set: GJA5
